Transcription factor: TMF1 (TATA element modulatory factor 1)
Species: Homo sapiens
Database: ChEA3 tissue library, circulatory
Content: genes co-expressed with the factor in samples of this tissue

Co-expressed genes (300):
CDC40, RSBN1L, KRIT1, GCC2, OFD1, SHOC2, AHI1, THOC2, STXBP3, PGGT1B, ARL13B, FAM133B, ZNF81, PPIL4, CSPP1, KMT2E, ZNF277, FNBP4, CHUK, GOLGB1, MIER3, ZNF197, ABHD13, BOD1L1, USP47,
PAXBP1, SMC5, CYLD, ZNF148, SENP6, FGFR1OP2, ACBD5, ARID4B, SPTY2D1, CEBPZ, YAF2, HNRNPA1P68, CATSPERB, CCDC186, ESF1, SETD2, PPP4R2, PWWP2A, CEP162, ARID4A, ZNF644, TRAPPC6B, RP4-777O23.3, MIER1, NSUN3,
WAPL, CEP135, RP11-74E24.2, MYO1G, TOPORS, CCT6A3P, BRD10, DDX18, PPFIA1, XRN1, ATP2B1, ERBIN, BBX, XIAP, TMEM161B, SIRT1, ZNF417, RB1CC1, OR7A17, DOCK2, AL138479.3, SLTM, MORN3, KCTD18, COX7CP1,
SYAP1, PROX2, RP11-254B13.4, RP11-290D2.5, RP11-402K9.1, MIA3, VTI1A, CTLA4, PTH2R, SLC15A2, SAMD8, RALGAPA1, SNX16, AMD1, USP16, ZNF14, ZNF654, CYLC2, ARHGAP30, ANKRD12, ZNF585A, ATRX, ZNF23, PHF20L1, EEA1,
CHD2, WIPF1, CD7, ABCG5, BDP1, U2SURP, ZNF136, ENPP7P8, MIA2, MCMDC2, ATP11B, CCT4P2, ANKRD44, RFC1, RP11-288H12.3, PRPF39, LARP1B, SMPD4P1, CEP350, OSBPL8, TYW3, OR10V3P, FAM76B, RP11-178C3.6, ANKAR,
BOLL, CTC-559E9.6, RP11-206L10.8, FAM153A, IGDCC3, RP11-122C5.2, PINLYP, TXLNG, CENATAC, SMIM18, PPP1R12A, ZDHHC4P1, CWF19L2, PTPN6, ARL4AP1, TRIP11, CEP290, ZNF331, RP11-98L12.2, RP11-490K7.4, AC107081.1, PRKN, ALG11, XX-CR54.1, HNRNPA1P3,
FPR2, CATIP, SERTAD4BP, THUMPD2, AMZ2P2, ALK, RBM7, SNX31, CYP2F1, RPL17P49, HSPE1P18, LPAL2, STX17, RSF1, SLC6A11, RNMT, QRSL1P3, ATG12, ANKUB1, CTD-2651B20.5, S100A8, MMP19, LIPN, CCL19, HCK,
RP11-144C15.1, NAB1, RP11-829H16.5, SP140, ASXL2, TSPAN32, THAP5, LYSMD3, TRGV10, KLF2P4, ERICH1, SLC52A1, OR8S1, CDC42SE2, RP11-402J7.2, EEF1A1P39, ZNF217, ZNF101P2, USP9YP3, ZNF181, CLINT1, RPS6KB1, GOLGA4, RPL29P25, RFX4,
FMO4, NSRP1P1, MRPL37P1, CH17-472G23.2, YWHAEP7, ALG10, NPAP1P3, AIPL1, RP11-569A2.2, ZNF257, CD1C, ZNF701, CRIP1P2, SH2D1A, ZNF80, RPL21P23, TMEM239, RBM41, SEPTIN7P3, ATP13A5, HIF1AP1, VPS36, EPC2, ZNF770, DYNLL1P6,
HMGB1P22, AC011816.1, CFAP97, CFHR3, CLECL1, RP11-344N17.11, TRAJ53, RBAK, FRG1KP, FLACC1, RP3-323K23.3, HPGDS, ZNF461, ZNF143, KIAA0232, PDCD1, CYCSP55, RPL5P20, TBCAP3, RP3-437C15.1, AC005086.1, POLK, CXorf65, CLEC4A, RP11-537I16.2,
TRAJ26, MRPL42P4, CELA2A, DENND1C, OTUD7A, CCL15, HPCAL4, RAD1P2, LPO, UBR1, TRIM60, IPMKP1, RP11-457K10.2, RP11-347C12.1, AC010150.1, SUGT1P3, MORC3, FCER1A, RP11-496H1.1, RP11-478C6.4, TRBV14, KTN1, AF277315.13, SUMO1P1, RP11-161H23.8,
IL27, CCNT2P1, KB-1410C5.4, OFD1P13Y, RPL30P1, TRAV26-1, AC087651.2, RP11-104C4.6, TUT7, CD69, SLC38A9, RP11-112N19.1, TESPA1, ELF1, AC090154.1, AF165138.7, AC254995.1, RPL35P3, SIRPB3P, CASP16P, RYKP1, MCHR2, RP11-454H13.1, RP11-187E13.3, PABPC1P5
